Organism: Rattus norvegicus
Source: miEAA, GO Annotations indirect mature

microRNAs (2):
rno-miR-34a-5p rno-miR-363-3p

microRNA set: negative regulation of fat cell proliferation (GO:0070345)
